# glial cell activation

Organism: Mus musculus
Source: Gene Ontology annotations
Aspect: biological process
Evidence codes: ISO sequence orthology

A change in morphology and behavior of a glial cell resulting from exposure to a cytokine, chemokine, cellular ligand, or soluble factor.

Genes annotated directly (1):
- Slc9a6 (solute carrier family 9 (sodium/hydrogen exchanger), member 6): involved in, ISO

Further genes annotated to more specific terms (49):
- Itgam (integrin alpha M)
- Jun (Jun proto-oncogene, AP-1 transcription factor subunit)
- Fpr2 (formyl peptide receptor 2)
- Smo (smoothened, frizzled class receptor)
- Ifngr2 (interferon gamma receptor 2)
- C5ar1 (complement component 5a receptor 1)
- Il13 (interleukin 13)
- Il33 (interleukin 33)
- Il1b (interleukin 1 beta)
- Ifngr1 (interferon gamma receptor 1)
- Naglu (alpha-N-acetylglucosaminidase (Sanfilippo disease IIIB))
- Jak2 (Janus kinase 2)
- Snca (synuclein, alpha)
- Tlr9 (toll-like receptor 9)
- Egfr (epidermal growth factor receptor)
- Psen1 (presenilin 1)
- Cntf (ciliary neurotrophic factor)
- Nampt (nicotinamide phosphoribosyltransferase)
- Kcnj8 (potassium inwardly-rectifying channel, subfamily J, member 8)
- Adora2a (adenosine A2a receptor)
- App (amyloid beta precursor protein)
- Ager (advanced glycosylation end product-specific receptor)
- Tnf (tumor necrosis factor)
- Il10 (interleukin 10)
- Fpr3 (formyl peptide receptor 3)
- Tlr1 (toll-like receptor 1)
- Agt (angiotensinogen)
- Cx3cl1 (C-X3-C motif chemokine ligand 1)
- Lrp1 (low density lipoprotein receptor-related protein 1)
- Tyrobp (TYRO protein tyrosine kinase binding protein)
- Tlr6 (toll-like receptor 6)
- Tlr2 (toll-like receptor 2)
- Il10ra (interleukin 10 receptor, alpha)
- Aif1 (allograft inflammatory factor 1)
- Tnfrsf1a (tumor necrosis factor receptor superfamily, member 1a)
- Mir7116 (microRNA 7116)
- C1qa (complement component 1, q subcomponent, alpha polypeptide)
- Cx3cr1 (C-X3-C motif chemokine receptor 1)
- Il4 (interleukin 4)
- Tlr3 (toll-like receptor 3)
- Csf1r (colony stimulating factor 1 receptor)
- Grn (granulin)
- Clu (clusterin)
- Casp1 (caspase 1)
- Trem2 (triggering receptor expressed on myeloid cells 2)
- Trpv1 (transient receptor potential cation channel, subfamily V, member 1)
- Tlr4 (toll-like receptor 4)
- Zeb2 (zinc finger E-box binding homeobox 2)
- Ifng (interferon gamma)

Identifier: GO:0061900
Parent terms: is a cell activation; part of neuroinflammatory response
Child terms with annotated genes: microglial cell activation (39); astrocyte activation (21)
